Organism: Homo sapiens
Source: Gene Ontology annotations
Aspect: biological process
Evidence codes: IDA direct assay; TAS traceable author statement

Genes annotated directly (4):
- SLC23A1 (solute carrier family 23 member 1): involved in, TAS PMID:10395795
- SLC29A3 (solute carrier family 29 member 3): involved in, IDA PMID:19164483
- SLC29A1 (solute carrier family 29 member 1 (Augustine blood group)): involved in, IDA PMID:21795683
- SLC29A2 (solute carrier family 29 member 2): involved in, IDA PMID:16214850; IDA PMID:21795683

Further genes annotated to more specific terms (9):
- SLC28A2 (solute carrier family 28 member 2)
- VDAC3 (voltage dependent anion channel 3)
- SLC25A5 (solute carrier family 25 member 5)
- AQP9 (aquaporin 9)
- SLC23A3 (solute carrier family 23 member 3)
- SLC25A4 (solute carrier family 25 member 4)
- SLC28A3 (solute carrier family 28 member 3)
- SLC43A3 (solute carrier family 43 member 3)
- SLC28A1 (solute carrier family 28 member 1)

GO term: nucleobase transport
The directed movement of a nucleobase, any nitrogenous base that is a constituent of a nucleoside, nucleotide, or nucleic acid, into, out of or within a cell, or between cells, by means of some agent such as a transporter or pore.
Identifier: GO:0015851
Synonyms: nucleobase transmembrane transport
Parent terms: is a nitrogen compound transport
Child terms with annotated genes: purine nucleobase transport (12); pyrimidine nucleobase transport (7)
